Relations of Homo sapiens ANKRD20A2P in curated interaction databases, through Pathway Commons

ANKRD20A2P interacts with ANKRD20A1 (BioGRID) [PMID 33961781]; ANKRD20A4P (BioGRID) [PMID 33961781]; DYNLL1 (BioGRID) [PMID 33961781]; DYNLL2 (BioGRID) [PMID 33961781]; MTCL3 (BioGRID) [PMID 33961781]; PDZRN3 (BioGRID) [PMID 33961781].